Organism: Sus scrofa
Source: Gene Ontology annotations
Aspect: molecular function
Evidence codes: IEA electronic annotation

Genes annotated directly (3):
- STRA6: enables, IEA
- RBP4 (retinol binding protein 4): enables, IEA
- LOC102168060: enables, IEA

GO term: retinol transmembrane transporter activity
Enables the transfer of retinol from one side of a membrane to the other. Retinol is vitamin A1, 2,6,6-trimethyl-1-(9'-hydroxy-3',7'-dimethylnona-1',3',5',7'-tetraenyl)cyclohex-1-ene, one of the three components that makes up vitamin A.
Identifier: GO:0034632
Synonyms: vitamin A1 transporter activity
Parent terms: is a alcohol transmembrane transporter activity; is a vitamin transmembrane transporter activity; is a lipid transmembrane transporter activity
